# decreased protein-proline dihydroxylation during vegetative growth

Organism: Schizosaccharomyces pombe
Source: PomBase single-locus phenotype annotations

A cellular process phenotype observed in the vegetative growth phase of the life cycle in which the dihydroxylation of one or more proline residues in specific proteins, or at specific protein sites, occurs to a lower extent than normal.

Genes whose perturbation gives this phenotype (1):
- nro1 (protein Nro1): nro1delta (deletion, Other) PMID:29083304

Identifier: FYPO:0006284
Synonyms: decreased protein-proline dioxygenation during vegetative growth; reduced protein-proline dihydroxylation during vegetative growth
Parent terms: is a decreased protein modification during vegetative growth
